dTDP biosynthetic process
Arabidopsis thaliana, Gene Ontology annotations

The chemical reactions and pathways resulting in the formation of dTDP, deoxyribosylthymine diphosphate (2'-deoxyribosylthymine5'-diphosphate).

Identifier: GO:0006233
Synonyms: dTDP anabolism; dTDP biosynthesis; dTDP formation; dTDP synthesis
Parent terms: is a pyrimidine deoxyribonucleoside diphosphate biosynthetic process; is a pyrimidine deoxyribonucleotide biosynthetic process; is a dTDP metabolic process
Aspect: biological process
Evidence codes: IBA biological aspect of ancestor; IEA electronic annotation

Genes annotated directly (1):
- ZEU1 (P-loop containing nucleoside triphosphate hydrolases superfamily protein): involved in, IEA; IBA
